CPSF4 (cleavage and polyadenylation specific factor 4)
Homo sapiens, TransmiR v3, ChIP-seq

Level 1: binding at a predicted promoter (31):
hsa-let-7d hsa-mir-548s hsa-mir-12136 hsa-mir-3196 hsa-mir-6090 hsa-mir-4793 hsa-mir-6724-2 hsa-mir-10397 hsa-mir-125b-1 hsa-mir-1302-2 hsa-mir-6883 hsa-mir-3646 hsa-mir-7976 hsa-mir-3650 hsa-mir-6772 hsa-mir-6825 hsa-mir-26b hsa-mir-1302-10 hsa-let-7f-1 hsa-mir-9898 hsa-mir-5087 hsa-mir-3648-2 hsa-let-7a-1 hsa-mir-3122 hsa-mir-6859-2
hsa-mir-10526 hsa-mir-548v hsa-mir-1302-3 hsa-mir-6077 hsa-mir-3188 hsa-mir-10396a

Level 2: binding at a promoter supported by high-throughput data (44):
hsa-mir-3173, hsa-mir-544b, hsa-mir-548aw, hsa-mir-6832, hsa-mir-6836, hsa-mir-4512, hsa-mir-648, hsa-mir-3137, hsa-mir-4506, hsa-mir-5000, hsa-mir-937, hsa-mir-6877, hsa-mir-6726, hsa-mir-600, hsa-mir-100, hsa-mir-3677, hsa-mir-4651, hsa-mir-613, hsa-mir-1248, hsa-mir-940, hsa-mir-6125, hsa-mir-3611, hsa-mir-3162, hsa-mir-3177, hsa-mir-6857,
hsa-mir-4782, hsa-mir-548d-1, hsa-mir-6766, hsa-mir-642a, hsa-mir-3651, hsa-mir-1302-11, hsa-mir-6859-1, hsa-mir-4688, hsa-mir-3121, hsa-mir-1322, hsa-mir-1825, hsa-let-7a-2, hsa-mir-6859-3, hsa-mir-4458, hsa-mir-1469, hsa-mir-6812, hsa-mir-4721, hsa-mir-4723, hsa-mir-614
